# Cyst of bone

Organism: Homo sapiens
Source: Enrichr library PheWeb 2019
Set type: genes mapped to variants associated with a trait
Resource: http://pheweb.sph.umich.edu/

Genes (20):
- ANKFN1 (ankyrin repeat and fibronectin type III domain containing 1)
- CA10 (carbonic anhydrase 10 (inactive))
- CTD-2105E13.6
- DEFA6 (defensin alpha 6)
- FGF14 (fibroblast growth factor 14)
- GARIN5B (golgi associated RAB2 interactor family member 5B)
- IL11 (interleukin 11)
- NPVF (neuropeptide VF precursor)
- PAN3 (poly(A) specific ribonuclease subunit PAN3)
- RBBP4 (RB binding protein 4, chromatin remodeling factor)
- RP1-27O5.3
- RP11-62N21.1
- SMC2 (structural maintenance of chromosomes 2)
- SYNC (syncoilin, intermediate filament protein)
- TRIM10 (tripartite motif containing 10)
- TRIM15 (tripartite motif containing 15)
- TRIM26 (tripartite motif containing 26)
- TRIM40 (tripartite motif containing 40)
- ZBTB8A (zinc finger and BTB domain containing 8A)
- ZBTB8B (zinc finger and BTB domain containing 8B)
